Regulator: MLLT6 (MLLT6, PHD finger containing)
Species: Homo sapiens
Database: RegNetwork

Targets (4):
CEBPE, CEBPG, MED15, UBQLN4
